Organism: Homo sapiens
Source: Gene Ontology annotations
Aspect: cellular component
Evidence codes: IBA biological aspect of ancestor; IDA direct assay; IEA electronic annotation; ISS sequence or structural similarity

Genes annotated directly (4):
- ATL1 (atlastin GTPase 1): located in, ISS
- NSG2 (neuronal vesicle trafficking associated 2): located in, ISS; IEA
- SLC30A5 (solute carrier family 30 member 5): is active in, IBA | located in, IDA PMID:11904301; IDA PMID:15525635
- SLC30A7 (solute carrier family 30 member 7): is active in, IBA | located in, IDA PMID:15525635; IEA

GO term: Golgi cis cisterna membrane
The lipid bilayer surrounding any of the thin, flattened compartments that form the cis portion of the Golgi complex.
Identifier: GO:1990674
Synonyms: cis-Golgi cisterna membrane; Golgi apparatus cis cisterna membrane
Parent terms: is a Golgi cisterna membrane; part of Golgi cis cisterna
